Organism: Mus musculus
Source: Enrichr library miRTarBase 2017
Set type: experimentally supported targets of a microRNA
Resource: http://mirtarbase.mbc.nctu.edu.tw/

Genes (9):
- Nkain3 (Na+/K+ transporting ATPase interacting 3)
- Cd28 (CD28 antigen)
- Kcnk6 (potassium inwardly-rectifying channel, subfamily K, member 6)
- Pcdh20 (protocadherin 20)
- Mllt1 (myeloid/lymphoid or mixed-lineage leukemia; translocated to, 1)
- Ybey (ybeY metallopeptidase)
- Oxsm (3-oxoacyl-ACP synthase, mitochondrial)
- Adtrp (androgen dependent TFPI regulating protein)
- Eif2s1 (eukaryotic translation initiation factor 2, subunit 1 alpha)

Gene list: mmu-miR-331-5p
